# outer membrane

Organism: Candida albicans SC5314
Source: Gene Ontology annotations
Aspect: cellular component
Evidence codes: IEA electronic annotation

The external membrane of Gram-negative bacteria or certain organelles such as mitochondria and chloroplasts; freely permeable to most ions and metabolites.

Genes annotated directly (2):
- SAM50 (SAM complex subunit): located in, IEA
- RCT1 (Rct1p): located in, IEA

Further genes annotated to more specific terms (29):
BNA4 CAALFM_C101490WA CAALFM_C109060CA CAALFM_C204730WA CAALFM_C208060WA CAALFM_C303510CA CAALFM_C500350CA CAALFM_C700120WA CAALFM_CR00890CA CAALFM_CR03640CA CTN1 FZO1 GEM1 MCP1 MDM10 MDM12 MDM34 MIM1 MMM1 POR1 SAM37 SAM51 TOM20 TOM22 TOM40
TOM7 TOM70 VPS13 YDJ1

Identifier: GO:0019867
Parent terms: is a membrane
Child terms with annotated genes: organelle outer membrane (30)
